Organism: Rattus norvegicus
Source: Alliance of Genome Resources disease annotations
Evidence codes: IEA electronic annotation

Associated genes (1):
- Nars2 (asparaginyl-tRNA synthetase 2, mitochondrial): implicated via orthology, IEA based on NARS2 (Hsa)

Disease: combined oxidative phosphorylation deficiency 24
A combined oxidative phosphorylation deficiency typically characterized by delayed neurodevelopment, refractory seizures, hypotonia, and hearing impairment that has material basis in homozygous or compound heterozygous mutation in the NARS2 gene on chromosome 11q14.1.
Identifier: DOID:0111485
Synonyms: COMBINED OXIDATIVE PHOSPHORYLATION DEFECT TYPE 24; COXPD24
Parent terms: is a autosomal recessive disease; is a combined oxidative phosphorylation deficiency
